protein farnesyltransferase activity
Schizosaccharomyces pombe, Gene Ontology annotations

Catalysis of the reaction: L-cysteinyl-[protein] + (2E,6E)-farnesyl diphosphate = S-(2E,6E)-farnesyl-L-cysteinyl-[protein] + diphosphate.

Identifier: GO:0004660
Synonyms: protein-cysteine farnesyltransferase activity
Parent terms: is a protein prenyltransferase activity
Aspect: molecular function
Evidence codes: IBA biological aspect of ancestor; IDA direct assay; IEA electronic annotation; ISS sequence or structural similarity; NAS non-traceable author statement

Genes annotated directly (2):
- cwp1 (geranylgeranyltransferase type 1 alpha subunit Cwp1): contributes to, IDA PMID:10617635; IBA | enables, IDA (has input ras1) PMID:10617635; IEA; ISS
- cpp1 (protein farnesyltransferase beta subunit Cpp1): contributes to, IDA PMID:10617635; IBA | enables, IDA (has input ras1) PMID:10617635; IEA

Complexes and other annotated entities (1):
- Protein farnesyltransferase complex: enables, NAS PMID:10617635
